Organism: Homo sapiens
Source: RegNetwork

Targets (19):
- EP300 (EP300 lysine acetyltransferase)
- HMGB1 (high mobility group box 1)
- IL4 (interleukin 4)
- NFKB1 (nuclear factor kappa B subunit 1)
- IRF2BP2 (interferon regulatory factor 2 binding protein 2)
- TAP1 (transporter 1, ATP binding cassette subfamily B member)
- IFNB1 (interferon beta 1)
- IRF2BP1 (interferon regulatory factor 2 binding protein 1)
- CXCR4 (C-X-C motif chemokine receptor 4)
- STAT1 (signal transducer and activator of transcription 1)
- DST (dystonin)
- ERAP2 (endoplasmic reticulum aminopeptidase 2)
- CIITA (class II major histocompatibility complex transactivator)
- CSNK2A1 (casein kinase 2 alpha 1)
- IRF8 (interferon regulatory factor 8)
- HMGN1 (high mobility group nucleosome binding domain 1)
- IFNGR1 (interferon gamma receptor 1)
- RELA (RELA proto-oncogene, NF-kB subunit)
- KAT2B (lysine acetyltransferase 2B)

Regulator: IRF2 (interferon regulatory factor 2)
